ANKRD23
Homo sapiens, miEAA, NPInter mature

microRNAs (6):
hsa-miR-3184-3p, hsa-miR-190a-5p, hsa-miR-410-3p, hsa-miR-423-5p, hsa-miR-340-5p, hsa-miR-190b-5p
